Relations of Homo sapiens GAGE12F in curated interaction databases, through Pathway Commons

GAGE12F interacts with EXOC3L2 (IntAct/BioGRID) [PMID 32296183]; GAGE2D (BioGRID) [PMID 33961781]; GAGE8 (BioGRID) [PMID 33961781]; GMCL1 (IntAct/BioGRID) [PMID 23029259, 25416956, 32296183]; GMCL2 (BioGRID) [PMID 25416956]; PLEKHF2 (IntAct/BioGRID) [PMID 32296183]; PSMB5 (IntAct/BioGRID) [PMID 32296183].